Organism: Homo sapiens
Source: DisGeNET, all sources
Class: Mental or Behavioral Dysfunction

Score below 0.1, mostly text-mined (6):
PER1, PVR, RYR1, TPH1, CPAP, PDSS2

Disease: Middle insomnia
UMLS: C0393761
